Organism: Homo sapiens
Source: Enrichr library HuBMAP ASCT plus B augmented w RNAseq Coexpression
Set type: marker genes of a cell type
Resource: https://hubmapconsortium.github.io/ccf-asct-reporter/

Genes (97):
- TGFB1 (transforming growth factor beta 1)
- APOL1 (apolipoprotein L1)
- GSDMD (gasdermin D)
- PHF11 (PHD finger protein 11)
- S100A6 (S100 calcium binding protein A6)
- CD68 (CD68 molecule)
- HLA-A (major histocompatibility complex, class I, A)
- MVP (major vault protein)
- CD44 (CD44 molecule (IN blood group))
- SERPINB1 (serpin family B member 1)
- B2M (beta-2-microglobulin)
- TMEM71 (transmembrane protein 71)
- TGFBR2 (transforming growth factor beta receptor 2)
- TNFSF12 (TNF superfamily member 12)
- RIPK1 (receptor interacting serine/threonine kinase 1)
- IFI16 (interferon gamma inducible protein 16)
- TGFBI (transforming growth factor beta induced)
- HLA-E (major histocompatibility complex, class I, E)
- IL7R (interleukin 7 receptor)
- PARP4 (poly(ADP-ribose) polymerase family member 4)
- ANTXR2 (ANTXR cell adhesion molecule 2)
- IFNGR1 (interferon gamma receptor 1)
- DDX60 (DExD/H-box helicase 60)
- ZFP36 (ZFP36 zinc finger CCCH-type)
- CARD6 (caspase recruitment domain family member 6)
- GLIPR1 (GLI pathogenesis related 1)
- SAMD9 (sterile alpha motif domain containing 9)
- SLFN5 (schlafen family member 5)
- TNFRSF1A (TNF receptor superfamily member 1A)
- KLF2 (KLF transcription factor 2)
- ACSL5 (acyl-CoA synthetase long chain family member 5)
- ELK3 (ETS transcription factor ELK3)
- SAMD9L (sterile alpha motif domain containing 9 like)
- BTN3A3 (butyrophilin subfamily 3 member A3)
- PTGER4 (prostaglandin E receptor 4)
- HLA-B (major histocompatibility complex, class I, B)
- PSMB8 (proteasome 20S subunit beta 8)
- CASP1 (caspase 1)
- TRIM38 (tripartite motif containing 38)
- FOSL2 (FOS like 2, AP-1 transcription factor subunit)
- CPQ (carboxypeptidase Q)
- ITGA5 (integrin subunit alpha 5)
- GBP1 (guanylate binding protein 1)
- MLKL (mixed lineage kinase domain like pseudokinase)
- HLA-C (major histocompatibility complex, class I, C)
- TLR1 (toll like receptor 1)
- SP100 (SP100 nuclear body protein)
- KLF6 (KLF transcription factor 6)
- GBP3 (guanylate binding protein 3)
- APOL6 (apolipoprotein L6)
- ENG (endoglin)
- CTSB (cathepsin B)
- APOL3 (apolipoprotein L3)
- IL4R (interleukin 4 receptor)
- SP140L (SP140 like nuclear body protein)
- CASP4 (caspase 4)
- S100A4 (S100 calcium binding protein A4)
- CTSO (cathepsin O)
- NT5E (5'-nucleotidase ecto)
- NFKBIZ (NFKB inhibitor zeta)
- DPYD (dihydropyrimidine dehydrogenase)
- UBA7 (ubiquitin like modifier activating enzyme 7)
- THBD (thrombomodulin)
- TRIM34 (tripartite motif containing 34)
- TAPBPL (TAP binding protein like)
- ITM2B (integral membrane protein 2B)
- SERPINB8 (serpin family B member 8)
- NLRC5 (NLR family CARD domain containing 5)
- S100A10 (S100 calcium binding protein A10)
- TCIRG1 (T cell immune regulator 1, ATPase H+ transporting V0 subunit a3)
- DTX3L (deltex E3 ubiquitin ligase 3L)
- STAT6 (signal transducer and activator of transcription 6)
- LY96 (lymphocyte antigen 96)
- ETS1 (ETS proto-oncogene 1, transcription factor)
- RUNX1 (RUNX family transcription factor 1)
- CTSS (cathepsin S)
- TMBIM1 (transmembrane BAX inhibitor motif containing 1)
- LRP10 (LDL receptor related protein 10)
- RBMS1 (RNA binding motif single stranded interacting protein 1)
- DAB2 (DAB adaptor protein 2)
- JAK1 (Janus kinase 1)
- RIN3 (Ras and Rab interactor 3)
- AHR (aryl hydrocarbon receptor)
- DUSP6 (dual specificity phosphatase 6)
- ANPEP (alanyl aminopeptidase, membrane)
- ERAP2 (endoplasmic reticulum aminopeptidase 2)
- DDX60L (DExD/H-box 60 like)
- MOB3C (MOB kinase activator 3C)
- ANXA11 (annexin A11)
- TMEM204 (transmembrane protein 204)
- CAST (calpastatin)
- TLR4 (toll like receptor 4)
- ERAP1 (endoplasmic reticulum aminopeptidase 1)
- CARD16 (caspase recruitment domain family member 16)
- GBP2 (guanylate binding protein 2)
- ANXA1 (annexin A1)
- SGK1 (serum/glucocorticoid regulated kinase 1)

Set: Inh L1 Pax6 Mir101-1 (id:272)
